dendrite
Danio rerio, Gene Ontology annotations

A neuron projection that has a short, tapering, morphology. Dendrites receive and integrate signals from other neurons or from sensory stimuli, and conduct nerve impulses towards the axon or the cell body. In most neurons, the impulse is conveyed from dendrites to axon via the cell body, but in some types of unipolar neuron, the impulse does not travel via the cell body.

Identifier: GO:0030425
Parent terms: is a neuron projection; part of dendritic tree
Child terms with annotated genes: dendrite membrane (17); dendrite cytoplasm (4); dendritic spine (59); dendritic shaft (1); proximal dendrite (1)
Aspect: cellular component
Evidence codes: IBA biological aspect of ancestor; IEA electronic annotation; ISS sequence or structural similarity

Genes annotated directly (1):
- als2a (alsin Rho guanine nucleotide exchange factor ALS2 a): is active in, IBA | located in, ISS

Genes annotated directly: located in, IEA (72):
alcama, alcamb, arhgap44a, arhgap44b, asic1a, asic1b, asic1c, cacna1c, casc3, clstn2a, clstn2b, cttn, cyp46a1.2, cyp46a1.3, cyp46a1.5, dbn1, dhx36, elavl4, ephb2a, ephb3a, ephb3b, farp1, fzd5, gabra2b, glra1,
glrba, gper1, grm1a, grm1b, grm2a, htr2ab, kcnb1, kcnd2, kcnk1b, kif21b, lamp5, lrp2a, lrp2b, mapk8ip3, mark1, mark2a, mark2b, mark3a, mark3b, mark4a, mark4b, myo1d, n4bp3, neurl1aa, ngdn,
nlgn2a, nlgn3a, nlgn3b, nlgn4xa, nptna, nr1d1, nsmfb, oprm1, palm1a, palm1b, palmda, pcdh8.1, plk2a, rogdi, samd4a, sgce, si:cabz01090165.1, si:ch211-132f19.7, si:dkey-206f10.1, snx14, sorcs2, uri1

Genes annotated directly: is active in, IBA (56):
adgrb1a, adora1b, adora3a.1, adora3a.2, als2b, brinp3b, calb1, cfap77, chrm3a, chrm4a, cnih2, crhr2, cript, epha4l, gsk3ba, gsk3bb, hcn2b, hcn3, hcn4, hcn4l, hrh2a, htr1aa, htr1fa, htr2cl2, htr4,
htr5aa, htr6, htr7a, htr7c, htr7d, htt, kcna1a, kcna1b, kcna2a, kif1ab, kndc1, magi2a, map1aa, map1sb, or90b1, or90e2, phaf1, ppp1r9a, ppp1r9ala, ppp1r9alb, ppp1r9ba, samd14, scgn, si:dkey-247m21.3, si:zfos-741a10.3,
slc5a7b, smo, strn3, strn4, taar19s, trak1a

Genes annotated directly: is active in, IBA | located in, IEA (10):
abitram, dbnlb, ephb1, ephb2b, gphna, gphnb, htr2aa, kcnb2a, kcnb2b, sarm1

Genes annotated directly: located in, ISS; IEA (4):
cpeb4a, dip2ba, pi4k2a, rgs8

Further genes annotated to more specific terms (60):
- ptchd4 (patched domain containing 4)
- atp6ap2 (ATPase H+ transporting accessory protein 2)
- rph3ab (rabphilin 3A homolog (mouse), b)
- gabra5 (gamma-aminobutyric acid type A receptor subunit alpha5)
- ptena (phosphatase and tensin homolog A)
- srgap2 (SLIT-ROBO Rho GTPase activating protein 2)
- gria2a (glutamate ionotropic receptor AMPA type subunit 2a)
- shisa9b (shisa family member 9b)
- grid2 (glutamate ionotropic receptor delta type subunit 2)
- kcnd3 (potassium voltage-gated channel subfamily D member 3)
- abr (ABR activator of RhoGEF and GTPase)
- grid1a (glutamate ionotropic receptor delta type subunit 1a)
- lzts3b (leucine zipper, putative tumor suppressor family member 3b)
- kcnc3b (potassium voltage-gated channel subfamily C member 3b)
- nos1 (nitric oxide synthase 1 (neuronal))
- apba2b (amyloid beta precursor protein binding family A member 2b)
- kif5c (kinesin family member 5C)
- lzts3a (leucine zipper, putative tumor suppressor family member 3a)
- kif17 (kinesin family member 17)
- gabrg1 (gamma-aminobutyric acid type A receptor subunit gamma1)
- bcr (BCR activator of RhoGEF and GTPase)
- shisa9a (shisa family member 9a)
- apba1a (amyloid beta precursor protein binding family A member 1a)
- kif5aa (kinesin family member 5A, a)
- apba2a (amyloid beta precursor protein binding family A member 2a)
- cttnbp2 (cortactin binding protein 2)
- apba1b (amyloid beta precursor protein binding family A member 1b)
- kif3b (kinesin family member 3B)
- dagla (diacylglycerol lipase, alpha)
- stau2 (staufen double-stranded RNA binding protein 2)
- abhd17ab (abhydrolase domain containing 17A, depalmitoylase b)
- ptenb (phosphatase and tensin homolog B)
- shisa7a (shisa family member 7a)
- shank3a (SH3 and multiple ankyrin repeat domains 3a)
- kcna4 (potassium voltage-gated channel subfamily A member 4)
- si:ch73-334d15.4 (si:ch73-334d15.4)
- si:ch211-251b21.1 (si:ch211-251b21.1)
- kcnc1b (potassium voltage-gated channel subfamily C member 1b)
- gigyf2 (GRB10 interacting GYF protein 2)
- homer1b (homer scaffold protein 1b)
- tenm2a (teneurin transmembrane protein 2a)
- gabra1 (gamma-aminobutyric acid type A receptor subunit alpha1)
- grik6 (glutamate receptor, ionotropic, kainate 6)
- shank2b (SH3 and multiple ankyrin repeat domains 2b)
- rhoac (ras homolog gene family, member Ac)
- gabra6b (gamma-aminobutyric acid type A receptor subunit alpha6b)
- si:dkey-33c9.6 (si:dkey-33c9.6)
- kcnd1 (potassium voltage-gated channel subfamily D member 1)
- gabra6a (gamma-aminobutyric acid type A receptor subunit alpha6a)
- grid1b (glutamate ionotropic receptor delta type subunit 1b)
- abhd17aa (abhydrolase domain containing 17A, depalmitoylase a)
- abhd17c (abhydrolase domain containing 17C, depalmitoylase)
- sez6a (seizure related 6 homolog a)
- gabra2a (gamma-aminobutyric acid type A receptor subunit alpha2a)
- tenm2b (teneurin transmembrane protein 2b)
- lzts1 (leucine zipper, putative tumor suppressor 1)
- shisa7b (shisa family member 7)
- shank3b (SH3 and multiple ankyrin repeat domains 3b)
- gria3b (glutamate ionotropic receptor AMPA type subunit 3b)
- si:dkey-91m11.5 (si:dkey-91m11.5)
